# HP_INCREASED_TOTAL_LYMPHOCYTE_COUNT

Organism: Homo sapiens
Source: MSigDB 2026.2.Hs, Human Phenotype Ontology

Increased total lymphocyte count. Increase in the number or proportion of lymphocytes in the blood. [https://orcid.org/0009-0006-4530-3154]

Members (20):
IL7R, FOCAD, NRAS, FAS, PTCRA, IL27RA, EIF2AK3, CASP10, SH2D1A, LMNB2, XIAP, REL, RAG2, DCLRE1C, ELF4, RNASEH2B, RAG1, ARPC1B, ZAP70, FASLG

Exact source: HP:0100827
